pericardium development
Sus scrofa, Gene Ontology annotations

The process whose specific outcome is the progression of the pericardium over time, from its formation to the mature structure. The pericardium is a double-walled sac that contains the heart and the roots of the aorta, vena cava and the pulmonary artery.

Identifier: GO:0060039
Parent terms: is a epithelium development; part of heart development
Child terms with annotated genes: pericardium morphogenesis (5); visceral serous pericardium development (1)
Aspect: biological process
Evidence codes: IEA electronic annotation

Genes annotated directly (2):
- NKX2-6 (NK2 homeobox 6): involved in, IEA
- TBX5 (T-box transcription factor 5): involved in, IEA

Further genes annotated to more specific terms (6):
- BMP7 (bone morphogenetic protein 7)
- DLL4 (delta like canonical Notch ligand 4)
- FLRT3 (fibronectin leucine rich transmembrane protein 3)
- NOTCH1 (notch receptor 1)
- TBX20 (T-box transcription factor 20)
- WT1 (WT1 transcription factor)
